Compound: BUPRANOLOL
Species: Homo sapiens
Database: DSigDB
Evidence: ChEMBL activity

Targets (2):
- ADRB1 (adrenoceptor beta 1)
- ADRB2 (adrenoceptor beta 2)
